Organism: Homo sapiens
Source: Enrichr library Rummagene signatures
Set type: gene sets mined from supplementary tables of open-access papers
Resource: https://rummagene.com/

Labelled down (111):
RBX1, LSM14A, RBPJ, NPNT, RAB27A, PRCC, IGF2, MED25, PLA2G10, SRPK1, ILK, P2RY1, SNRNP70, PDPK2P, MED1, KLF6, SMARCD3, NUP85, MYBL2, LGR4, NOS1, TNIP2, SMAD6, ELP1, SIX3,
SRSF9, SMAD1, SETD1B, MTA1, ORC1, TRIM38, PTPN22, TCF3, HCFC1, MEGF8, TRIM62, VTN, SCYL1, STRAP, NEDD4L, SATB1, PTK2B, RAF1, NSD3, TAF6, WWC1, RNF40, NR2F6, PINK1, KAT5,
SLC9A1, MECP2, LMNA, ERCC3, PDPK1, SUPT5H, STAT1, SETD7, PAWR, SALL2, RBM14-RBM4, SOX8, TARBP2, USP16, LTF, TSPAN8, TRAF7, RUVBL2, RPL39, YAP1, MAP3K5, POLDIP3, SAV1, EP300, THRAP3,
POFUT1, MNT, HES6, RNF41, ZNF362, ZBTB22, NFE2L3, TRIM8, TRIM11, RGS2, RBM14, RPLP0P6, RPLP0, PCK1, KHSRP, MED12, ZSCAN21, MAP2K3, ZNF618, ITGA6, PRKDC, NR2F2, RBM39, PSMB10, PIM1,
SIRT6, TRIM24, USP21, TAF11, OLIG1, SMO, TICAM1, TRIB2, ZBTB16, PRKD2, MET

Gene set: PMC6547541-13059 2019 1713 MOESM2 ESM.xlsx-PageRank DN-Unnamed 48
Study: PMC6547541
